Autoimmune Diseases
Homo sapiens, Enrichr library PhenGenI Association 2021

Set type: genes mapped to variants associated with a trait
Resource: https://www.ncbi.nlm.nih.gov/gap/phegeni

Genes (96):
- SPRED2 (sprouty related EVH1 domain containing 2)
- SUOX (sulfite oxidase)
- FNBP1 (formin binding protein 1)
- RNU4ATAC2P (RNA, U4atac small nuclear 2, pseudogene)
- B4GALNT1 (beta-1,4-N-acetyl-galactosaminyltransferase 1)
- KEAP1 (kelch like ECH associated protein 1)
- MIR934 (microRNA 934)
- ATG16L1 (autophagy related 16 like 1)
- SMAD3 (SMAD family member 3)
- LINC00460 (long independently transcribed non-coding RNA 460)
- ADRA1B (adrenoceptor alpha 1B)
- ELMO1 (engulfment and cell motility 1)
- ATP8A2P1 (ATPase phospholipid transporting 8A2 pseudogene 1)
- STMN3 (stathmin 3)
- CARINH (colitis associated IRF1 antisense regulator of intestinal homeostasis)
- MIR1305 (microRNA 1305)
- LURAP1L (leucine rich adaptor protein 1 like)
- FUT2 (fucosyltransferase 2 (H blood group))
- PTPN2 (protein tyrosine phosphatase non-receptor type 2)
- GMEB2 (glucocorticoid modulatory element binding protein 2)
- DAG1 (dystroglycan 1)
- ALDH7A1P4 (aldehyde dehydrogenase 7 family member A1 pseudogene 4)
- CYTL1 (cytokine like 1)
- PHTF1 (putative homeodomain transcription factor 1)
- RPSAP64 (ribosomal protein SA pseudogene 64)
- IFI16 (interferon gamma inducible protein 16)
- ADGRL2 (adhesion G protein-coupled receptor L2)
- MIR4772 (microRNA 4772)
- SNORD61 (small nucleolar RNA, C/D box 61)
- GPR35 (G protein-coupled receptor 35)
- UBASH3A (ubiquitin associated and SH3 domain containing A)
- IGF2 (insulin like growth factor 2)
- SRRM1P3 (serine/arginine repetitive matrix 1 pseudogene 3)
- RPS14P1 (ribosomal protein S14 pseudogene 1)
- LINC01250 (long independently transcribed non-coding RNA 1250)
- LBH (LBH regulator of Wnt signaling pathway)
- MIR211 (microRNA 211)
- AIMP1P2 (aminoacyl tRNA synthetase complex interacting multifunctional protein 1 pseudogene 2)
- LINC00892 (long independently transcribed non-coding RNA 892)
- MIR1208 (microRNA 1208)
- PDE4A (phosphodiesterase 4A)
- GSDMB (gasdermin B)
- PTGER4 (prostaglandin E receptor 4)
- TNFSF15 (TNF superfamily member 15)
- NPIPB6 (nuclear pore complex interacting protein family member B6)
- TNIP1 (TNFAIP3 interacting protein 1)
- ERAP2 (endoplasmic reticulum aminopeptidase 2)
- LRRK2 (leucine rich repeat kinase 2)
- IL23R (interleukin 23 receptor)
- NKD1 (NKD inhibitor of Wnt signaling pathway 1)
- DCTD (dCMP deaminase)
- HNRNPA1P41 (heterogeneous nuclear ribonucleoprotein A1 pseudogene 41)
- PSMC1P4 (proteasome 26S subunit, ATPase 1 pseudogene 4)
- LDHAP1 (lactate dehydrogenase A pseudogene 1)
- YDJC (YdjC chitooligosaccharide deacetylase homolog)
- INS-IGF2 (INS-IGF2 readthrough)
- RPL13AP23 (ribosomal protein L13a pseudogene 23)
- JAK2 (Janus kinase 2)
- PHF19 (PHD finger protein 19)
- NKX2-3 (NK2 homeobox 3)
- SLC9A4 (solute carrier family 9 member A4)
- IL2RA (interleukin 2 receptor subunit alpha)
- MAPRE1P1 (MAPRE1 pseudogene 1)
- TREH (trehalase)
- DDX6 (DEAD-box helicase 6)
- ATXN2L (ataxin 2 like)
- STAT4 (signal transducer and activator of transcription 4)
- CARD9 (caspase recruitment domain family member 9)
- ATXN2 (ataxin 2)
- IL10 (interleukin 10)
- SBK1 (SH3 domain binding kinase 1)
- ZMIZ1 (zinc finger MIZ-type containing 1)
- LINC00603 (long independently transcribed non-coding RNA 603)
- LINC00824 (long independently transcribed non-coding RNA 824)
- YPEL5 (yippee like 5)
- IL21-AS1 (IL21 antisense RNA 1)
- RNA5SP184 (RNA, 5S ribosomal pseudogene 184)
- ZNF365 (zinc finger protein 365)
- SLC25A38P1 (SLC25A38 pseudogene 1)
- CD247 (CD247 molecule)
- LOC401478 (uncharacterized LOC401478)
- ZPBP2 (zona pellucida binding protein 2)
- LINC01122 (long independently transcribed non-coding RNA 1122)
- C6orf15 (chromosome 6 open reading frame 15)
- SLC25A28 (solute carrier family 25 member 28)
- KLF13 (KLF transcription factor 13)
- LINC00993 (long independently transcribed non-coding RNA 993)
- ANKRD55 (ankyrin repeat domain 55)
- RPL35P9 (ribosomal protein L35 pseudogene 9)
- CRB1 (crumbs cell polarity complex component 1)
- ADCY7 (adenylate cyclase 7)
- LURAP1L-AS1 (LURAP1L antisense RNA 1)
- IGF2-AS (IGF2 antisense RNA)
- RPL23AP12 (ribosomal protein L23a pseudogene 12)
- PTPN22 (protein tyrosine phosphatase non-receptor type 22)
- HCG22 (HLA complex group 22)
